positive regulation of mitotic spindle elongation
Macaca mulatta, Gene Ontology annotations

Any process that activates or increases the frequency, rate or extent of mitotic spindle elongation.

Identifier: GO:1902846
Synonyms: positive regulation of spindle elongation during mitosis; up regulation of mitotic spindle elongation; up regulation of spindle elongation during mitosis; up-regulation of mitotic spindle elongation; up-regulation of spindle elongation during mitosis; upregulation of mitotic spindle elongation
Parent terms: is a regulation of mitotic spindle elongation; is a positive regulation of mitotic sister chromatid segregation
Regulates: positively regulates mitotic spindle elongation
Aspect: biological process
Evidence codes: IEA electronic annotation

Genes annotated directly (1):
- NUMA1 (nuclear mitotic apparatus protein 1): involved in, IEA
